PMC3816662 F1
Homo sapiens, Enrichr library PFOCR Pathways 2023

Study: PMC3816662
Set type: genes read from a pathway figure of a published paper
Resource: https://pfocr.wikipathways.org/

Genes (12):
BAD MYC MLST8 PDK1 MTOR PTEN MDM2 RHEB BCL2 TSC1 RICTOR TSC2
